positive regulation of transcription by RNA polymerase II (GO:0045944)
Gallus gallus, miEAA, GO Annotations indirect mature

microRNAs (2):
- gga-miR-181a-5p
- gga-miR-375
